# forward point velocity variant

Organism: Caenorhabditis elegans
Source: WormBase phenotype annotations

Animals exhibit variations in the velocity of forward translocation of any point along the animal's track from that observed for control animals.

Genes whose perturbation gives this phenotype (58):
- C01G10.20: (allele) WBPaper00043908
- C25D7.19: (allele) WBPaper00043908
- cat-2 (Biopterin-dependent aromatic amino acid hydroxylase family profile domain-containing protein;Tyrosine 3-monooxygenase): (allele) WBPaper00043908
- daf-5 (Ski protein homolog): (allele) WBPaper00043908
- daf-7 (Dauer larva development regulatory growth factor daf-7): (allele) WBPaper00043908
- delm-1 (DEgenerin Linked to Mechanosensation): (allele) WBPaper00043908
- delm-2 (DEgenerin Linked to Mechanosensation): (allele) WBPaper00043908
- egl-12: (allele) WBPaper00043908
- egl-19 (Voltage-dependent L-type calcium channel subunit alpha): (allele) WBPaper00043908
- egl-20 (Protein Wnt): (allele) WBPaper00043908
- egl-27 (Egg-laying defective protein 27;GATA-type domain-containing protein): (allele) WBPaper00043908
- egl-28: (allele) WBPaper00043908
- egl-30 (Guanine nucleotide-binding protein subunit alpha): (allele) WBPaper00043908
- egl-32: (allele) WBPaper00043908
- egl-33: (allele) WBPaper00043908
- egl-4 (cGMP-dependent protein kinase;cGMP-dependent protein kinase egl-4): (allele) WBPaper00043908
- egl-7: (allele) WBPaper00043908
- flp-18 (SVPGVLRF-amide 3): (allele) WBPaper00043908
- flr-1 (amiloride-sensitive sodium channel family protein): (allele) WBPaper00043908
- gar-2 (G-protein coupled receptors family 1 profile domain-containing protein;Muscarinic acetylcholine receptor gar-2): (allele) WBPaper00043908
- goa-1 (Guanine nucleotide-binding protein G(o) subunit alpha): (allele) WBPaper00043908
- ins-28 (INSulin related): (allele) WBPaper00043908
- lev-1 (Acetylcholine receptor subunit beta-type lev-1): (allele) WBPaper00043908
- mod-5 (Transporter): (allele) WBPaper00043908
- nlp-2 (Neuropeptide-Like Protein): (allele) WBPaper00043908
- nlp-3 (Neuropeptide-Like Protein): (allele) WBPaper00043908
- nlp-8 (SFDRMGGTEFGLM): (allele) WBPaper00043908
- scc-2 (Nipped-B-like protein scc-2): (allele) WBPaper00043908
- sem-4 (Spalt-like protein sem-4): (allele) WBPaper00043908
- syg-2 (Nephrin;Synaptogenesis protein syg-2): (allele) WBPaper00043908
- T01B6.1 (uncharacterized protein): (allele) WBPaper00043908
- T10A3.2 (ncRNA): (allele) WBPaper00043908
- T10A3.5 (ncRNA): (allele) WBPaper00043908
- trpa-1 (Ion transport domain-containing protein;Transient receptor potential cation channel subfamily A member 1 homolog): (allele) WBPaper00043908
- trpa-2 (Ion_trans domain-containing protein): (allele) WBPaper00043908
- unc-1 (Band 7 domain-containing protein;Protein unc-1): (allele) WBPaper00043908
- unc-10 (Rab-3-interacting molecule unc-10): (allele) WBPaper00043908
- unc-104 (Kinesin-like protein unc-104): (allele) WBPaper00043908
- unc-115 (Actin-binding lim zn-finger protein limatin involved in axon guidance): (allele) WBPaper00043908
- unc-18 (Acetylcholine regulator unc-18): (allele) WBPaper00043908
- unc-2 (Voltage-dependent calcium channel type A subunit alpha-1): (allele) WBPaper00043908
- unc-26 (Synaptojanin): (allele) WBPaper00043908
- unc-3 (Transcription factor unc-3): (allele) WBPaper00043908
- unc-32 (V-type proton ATPase 116 kDa subunit a 1): (allele) WBPaper00043908
- unc-34 (VASP tetramerization domain-containing protein;VASP_tetra domain-containing protein;WH1 domain-containing protein): (allele) WBPaper00043908
- unc-37 (Transcription factor unc-37): (allele) WBPaper00043908
- unc-38 (Acetylcholine receptor subunit alpha-type unc-38): (allele) WBPaper00043908
- unc-4 (Homeobox protein unc-4): (allele) WBPaper00043908
- unc-40 (Netrin receptor unc-40): (allele) WBPaper00043908
- unc-42 (Homeobox protein unc-42): (allele) WBPaper00043908
- unc-63 (Acetylcholine receptor subunit alpha-type unc-63): (allele) WBPaper00043908
- unc-7 (Innexin;Innexin unc-7): (allele) WBPaper00043908
- unc-75 (RRM domain-containing protein): (allele) WBPaper00043908
- unc-76 (MitMem_reg domain-containing protein;UNC-76): (allele) WBPaper00043908
- unc-77 (Sodium leak channel NALCN): (allele) WBPaper00043908
- unc-8 (Degenerin unc-8): (allele) WBPaper00043908
- unc-9 (Innexin;Innexin unc-9): (allele) WBPaper00043908
- vab-7 (Homeobox protein vab-7): (allele) WBPaper00043908

Further genes annotated to more specific terms (204):
gly-2, basl-1, unc-118, unc-69, snf-2, C29E6.8, 21ur-11728, 21ur-8078, nlp-14, trp-2, lon-2, mod-1, npr-13, W07E11.1, egl-50, ser-1, ser-4, flp-6, unc-122, npr-9, dnc-1, unc-80, acr-21, gpa-15, egl-21,
ins-4, snf-7, gpa-6, unc-30, egl-36, flp-11, acr-15, unc-105, egas-2, 21ur-2262, ins-25, unc-116, gpa-13, flp-19, gpa-14, egas-3, gpa-7, dpy-20, unc-60, tyra-3, ins-3, npr-20, snf-5, ocr-4, nca-2,
npr-4, acr-10, egl-1, 21ur-5158, egl-11, unc-29, egl-18, sma-3, osm-9, ZK1010.t1, M01A10.7, 21ur-14100, acr-18, unc-14, ser-7, snf-4, 21ur-7268, tph-1, C02D4.9, snf-10, acr-11, npr-3, egl-40, lev-8, mir-124,
egl-44, srp-8, flp-33, snf-11, flp-13, gpa-5, del-7, unc-108, 21ur-13027, egl-49, ins-2, gpa-11, unc-79, F53F10.9, unc-86, gpa-17, flp-10, 21ur-4260, nlp-12, acr-9, tdc-1, egl-24, acr-6, asic-2, egl-8,
rab-3, unc-89, sng-1, acc-4, flp-17, F54E4.4, ZK1290.18, npr-11, acr-7, octr-1, flp-25, acr-2, asic-1, egl-23, C38D9.2, tom-1, acr-23, egl-5, flp-12, cat-4, snf-6, ser-2, ins-16, flp-28, T19A6.1,
F55A8.7, gpa-12, flp-3, unc-44, del-1, K11G12.9, snf-9, gpa-16, gpa-2, syg-1, bas-1, hcf-1, ocr-3, acd-5, C15C8.8, apb-1, 21ur-14233, dop-3, sup-9, npr-2, gpa-4, gpa-3, unc-103, C15C8.6, flp-20,
21ur-4646, unc-16, nlp-1, egg-5, acd-2, pkc-1, nlp-18, npr-10, del-9, nlp-17, ins-18, pmk-1, ser-5, T14B1.1, egl-6, unc-98, trpl-2, unc-101, ins-31, unc-31, egl-2, eat-16, egl-47, egl-14, npr-5,
flp-16, npr-1, lov-1, trp-4, sma-2, nlp-15, npr-12, del-4, nlp-20, mec-10, trp-1, gpb-2, egl-15, egl-9, ins-27, egl-10, ins-15, jnk-1, dat-1, unc-68, egl-31, unc-55, egl-46, flp-1, ets-10,
egl-37, flp-21, ocrl-1, acr-3

Identifier: WBPhenotype:0001716
Parent terms: is a velocity of movement variant
Child terms with annotated genes: forward point velocity decreased (89); forward point velocity increased (121)
